Ethanol oxidation
Homo sapiens, Harmonizome dataset Reactome Pathways 2014

An ethanol metabolic process in which ethanol is converted to acetyl-CoA via acetaldehyde and acetate. (Gene Ontology, GO_0006069)

Link: http://www.reactome.org/PathwayBrowser/#/R-HSA-71384
Set type: pathway

Genes (10):
ALDH2, ADH1C, ADH4, ALDH1A1, ADH6, ADH1A, ADH1B, ACSS1, ACSS2, ADH7
